Organism: Saccharomyces cerevisiae
Source: YeastEnrichr library GO Cellular Component 2018
Set type: genes annotated to a Gene Ontology cellular component

Genes (10):
- ERG3 (C-5 sterol desaturase)
- GTB1 (Gtb1p)
- KAR2 (Hsp70 family ATPase KAR2)
- LHS1 (Hsp70 family chaperone LHS1)
- MNL1 (alpha-1,2-mannosidase MNL1)
- PDI1 (protein disulfide isomerase PDI1)
- ROT2 (glucan 1,3-alpha-glucosidase ROT2)
- SAY1 (steryl deacetylase)
- SCJ1 (Scj1p)
- YOS9 (Yos9p)

Gene set: endoplasmic reticulum lumen (GO:0005788)
